Set: r8 part of the vestibular column
Species: Mus musculus (genes given as human orthologs)
Database: Harmonizome dataset Allen Brain Atlas Adult Mouse Brain Tissue Gene Expression Profiles
Set type: tissue
Association: gene-tissue associations by differential expression of gene across tissues
Measurement: gene expression by in situ hybridization

High expression (190):
ZKSCAN2, UQCC6, NRL, ASB12, OLR1, MGRN1, TAS2R46, CAPN7, HOXA2, APOA5, ING1, TCIRG1, KCNJ11, LSP1, CAMTA1, ZIC3, LOC100129361, ADAM32, IL17D, CBLIF, PCDHB2, CREB3L2, PAX8, HOXA5, CACNA2D4,
RGS10, MIER3, STK4, SPATA22, GLIPR2, TCAF2, HOXB5, URGCP, CHRNB1, NDUFS1, SDR16C5, TSC1, FUCA1, STAB2, F2RL2, ATG14, OR51T1, ASAH1, NAT9, SUPT16H, TSPO, PAX7, ITPKB, SHC4, CORO6,
PKD1L3, TIMM17A, DNTTIP2, PLEKHN1, TTC33, PIGQ, TAAR9, EBF3, CLN8, ITPR2, TAF15, OSBPL1A, TYMS, AK8, RNF4, ATP6V0E2, RNF168, GPX5, MRPS6, FOXI2, UGT2A3, HOXC4, USP31, TMEM252, TMEM208,
RMDN3, SHLD2, ZBTB49, SLC25A40, CHID1, ANGPTL6, ACBD3, KBTBD3, HOXB2, DNTTIP1, LIAT1, UPP1, KCNA7, C9orf50, KIAA2013, IDO1, GALNT12, ALMS1, KRT5, TLR5, DPP9, IGSF23, ARHGEF10L, SPZ1, PROX2,
NOD1, OTX2, PTPRC, CTSB, RBP3, KLF1, ADAMTS5, LRRC3C, SALL3, PAIP1, ASPG, PRKAR1A, CBY2, DNAJC9, SLC22A17, RNF157, ZNF518A, PPHLN1, TMCO5A, FOXD2, DMXL1, LLGL1, SLC6A16, MSGN1, MVB12B,
SKA1, TSPYL4, RUSF1, KLHDC2, RAB32, YWHAZ, STAT5A, DHDDS, CFDP1, MTUS2, PRDX5, HOXC5, CFAP36, UBE2R2, ALDH1A2, SCRN2, PSMD7, CST3, XIAP, CCDC174, ATP9A, MMP2, CCDC42, PKN3, VDAC1,
CDK10, OR52J3, USP33, ATP13A2, BICDL1, SARS1, POGLUT1, CREB3L1, PIGX, CALU, STPG3, PLEKHM2, MPP1, SLC39A6, MAP2K7, UBL3, SH2D4A, UQCRFS1, DDX17, MPZ, MRRF, ARHGAP29, MED30, GFUS, THOC7,
FOXO4, INTS11, TMEM202, PGP, KCNJ1, CTSK, KMT2A, NEK4, CUL4B, DEF6, GHRH, LPCAT2, FOLR1, SIPA1L2, TRIM60

Low expression (282):
HBS1L, DYNC1LI1, RFC3, FMO2, FGF3, OPLAH, ENOX1, LIF, BACE2, EXOSC7, TBC1D13, SNTG2, CCNB1, SETDB2, SELENOK, EFCAB5, WDR5, CCNB2, DDB2, STRC, PRR12, PLPPR5, SLC15A2, ROPN1L, ATP11B,
CORT, SETD4, CDC42EP2, PTGER2, TGFBR1, DCAF12, RAB24, PRKCZ, CRY2, ATG13, SMPD4, ZBTB2, SSR3, NCK2, MTERF4, VMA22, NRAP, POGLUT2, COMT, B3GALNT1, NR3C1, LIX1, KANSL1, TMBIM6, FANCI,
TRAFD1, TBCK, TRMT10C, LLGL2, TXNDC11, AFM, ARID1B, USE1, RNASEK, OR2T8, NPEPPS, SPATS1, ERCC8, PUM1, FGF16, DHFR, TBC1D32, RGS14, MAS1, ZNF410, MIS12, LMBR1, DHX30, MTMR9, LTF,
UBE2H, SLC6A3, PECR, RCHY1, FLAD1, MN1, GPS1, CYC1, EIF2S1, GCNT1, RNF121, GPR4, OR10P1, MACIR, TRIM47, SPCS1, EGFL7, PELI1, TWSG1, RTL6, COG2, DCXR, ATAD1, CDPF1, GTF2H1,
OR8D4, UBE2A, NXT1, BCL2L14, ABHD16A, HSD17B10, ZFP42, FAM180A, NSF, CINP, SLC25A43, SFXN2, MTMR10, TXNRD2, MATN4, PRSS45P, ASGR2, NEDD8, BORCS5, ZDHHC4, TOMM6, WWP2, DCTN6, NANOG, MYNN,
FANK1, PEX3, VPS52, TNFRSF17, FBXO8, ALDH18A1, SENP6, TAGAP, EIF3M, PKM, GMEB1, EXOSC10, FCRLA, TUBG2, PSMD3, PANK1, ST6GAL2, XYLT2, MIOS, NME7, VWA5B1, CYP17A1, ZBTB14, POC1A, VKORC1,
KISS1, ZNF286A, CLEC1B, GAMT, SSU72, OVCH2, ANGEL2, MYG1, FIS1, ZNF648, CRIPTO, TRPT1, ACER3, KLK12, PIK3C2G, IKZF4, FERMT1, GNG4, MICAL1, MICAL2, LDHC, ERP44, VTI1B, IFT38, MTFR1L,
SELENOW, MED29, AIRIM, GJB4, ACAD10, CYTH2, CDHR2, CA4, CORO1A, MCRIP1, ATPSCKMT, RTN4RL1, FCER1A, RCC1, ADNP2, SYDE2, CPA3, HERC1, RPS21, CMKLR2, MYPN, INCA1, MPO, CBFA2T3, MED27,
SRPK3, FKBP3, STAT5B, LENEP, CRADD, VPS26A, BRDT, YIPF5, SERINC4, ANAPC4, BTN1A1, SLC38A7, AMACR, PDILT, FBXO45, RNASE2, SERPINA1, GNAT2, ARCN1, GALNT18, GUCY2F, SOX9, LECT2, TMEM161B, DNAJB13,
IL4, ZNF644, ORC5, RPL3L, STAT6, CRTC2, SCP2D1, KBTBD4, KCNK10, USP16, SUPT5H, PAFAH1B2, HOOK1, POLR1F, FERMT2, RSBN1, TRPS1, AADAC, HOMER2, CHSY1, C11orf96, OR13C8, YJU2, UPB1, PRKRIP1,
P4HA1, MATN1, BROX, NANS, PHTF2, GPR50, DNAJC4, CYBB, KRAS, GUF1, SLTM, SLC36A2, PROC, DAB1, PDIA2, PDCD1, CAAP1, IL18BP, SH3YL1, DNAJB11, PLOD2, SPINK1, DOLPP1, TMEM40, BLK,
DERA, SLC44A5, RAD54L, PUS10, REEP3, PUSL1, EIF2AK1
